Organism: Homo sapiens
Source: Harmonizome dataset GO Biological Process Annotations 2015
Set type: biological process

Genes (70):
KATNB1, PLEK, SYNJ1, AURKB, EPS8, CAPZA3, SH3BGRL3, TRPV4, SPTBN5, AVIL, TMOD4, SHROOM2, ARHGEF2, CLASP2, SCIN, CIB1, SEMA5A, STMN2, GSN, PDXP, DSTN, SPAST, PLEKHH2, CAPG, MID1IP1,
TWF2, SPTBN1, LIMA1, MAP6D1, CARMIL1, SPTB, FGF13, BMERB1, SBDS, ADD1, NES, SPTAN1, CAPZB, TMOD1, LMOD1, SPTBN4, ASPH, TMOD3, CFL1, SLN, CAPZA1, CFL2, VIL1, RDX, MID1,
LMOD2, CCNB1, APC, SPECC1L, LMOD3, DMTN, TRIM54, AURKA, CLASP1, ADD2, CAPZA2, SPTBN2, CKAP2, TRIOBP, F2RL1, SPTA1, TMOD2, VILL, EML4, HDAC6

Set: regulation of protein depolymerization
Any process that modulates the frequency, rate or extent of protein depolymerization. (Gene Ontology, GO_1901879)
Link: http://amigo.geneontology.org/amigo/term/GO:1901879
